Organism: Homo sapiens
Source: Enrichr library Rare Diseases AutoRIF ARCHS4 Predictions
Set type: genes associated with a disease
Resource: https://amp.pharm.mssm.edu/geneshot/

Genes (200):
A1BG, ABCB11, ABCB4, ABCG8, AC236040.1, ACACB, ACO1, ACOT12, ACSL1, ACSM2A, ACSM2B, ACSM5, ADH1A, ADH1B, ADH4, ADH6, ADI1, ADIPOQ, AFM, AGXT, AGXT2, AKR1C4, ALDH2, ALDH4A1, ALDH8A1,
ANG, ANGPTL3, AOX1, APCS, APOA5, APOC2, APOC3, APOC4, APOC4-APOC2, APOF, AQP7, ARG1, BAAT, BHMT, BHMT2, BOK, C1R, C1RL, C1S, C3P1, C4B, C4BPA, C6, C8A, C8B,
C9, CFH, CFHR1, CFHR2, CFHR3, CFHR4, CFHR5, CHRDL1, CIDEC, CPB2, CPN2, CYP2A6, CYP2C8, CYP2C9, CYP2D6, CYP2E1, CYP4A11, CYP4A22, CYP4F3, CYP8B1, DMGDH, DPYS, ECHDC2, ECM2, EPHX1,
F11, F12, F13B, F2, F7, F9, FARP1, FBN1, FCN2, FCN3, FETUB, FGB, FMO3, FTCD, FZD4, GBP7, GC, GDF2, GLYAT, GLYATL1, GNMT, GPAM, GPD1, GPT, GYS2,
H6PD, HABP2, HAO1, HAO2, HGFAC, HJV, HP, HPD, HPR, HPX, HRG, HSD17B13, HSD17B6, HSPB6, INHBC, ITIH1, ITIH4, KNG1, L34079.2, LAMB2, LDHD, LGR6, LIPE, LPA, LRG1,
LRP1, LTBP3, MAOB, MASP2, MAT1A, MBL2, MFAP5, MLXIPL, MTARC2, MTND4P20, NAIF1, NEK7, OAF, ORM1, ORM2, OTC, PAH, PCOLCE2, PFKFB1, PGLYRP2, PLG, PLGLB2, PLIN1, PNPLA2, PON1,
PRG4, PROC, RARRES2, RBP4, RBP5, RDH16, RETSAT, RP11-613M10.9, RP11-667F9.1, RP4-608O15.3, RP5-966M1.6, RXRA, SAA1, SAA2, SAA4, SCARA5, SEC16B, SERPINA10, SERPINA4, SERPINC1, SERPING1, SETD7, SIK2, SLC10A1, SLC17A1,
SLC22A1, SLC22A7, SLC25A47, SLC2A2, SLC38A3, SLCO1B1, SORBS1, SZT2, TAT, TDO2, TLN1, TMPRSS6, TMT1A, TNS1, TNS2, TRARG1, UGT1A4, UGT2B15, UGT2B4, UGT2B7, UNC93B6, UROC1, VTN, ZBTB4, ZCCHC24

Gene list: Kowarski syndrome
